# NOREPINEPHRINE

Organism: Homo sapiens
Source: Enrichr library DGIdb Drug Targets 2024
Set type: protein targets of a drug or compound
Resource: https://dgidb.org/

Genes (22):
ADRA1A, ADRA1B, ADRA1D, ADRA2A, ADRA2B, ADRA2C, ADRB1, ADRB2, APEX1, BLM, COMT, DRD1, EHMT2, FEN1, KDM4A, MAPT, MBNL1, POLH, POLI, RECQL, TDP1, VDR
